HP
Homo sapiens, Harmonizome dataset Pathway Commons Protein-Protein Interactions

haptoglobin. This gene encodes a preproprotein, which is processed to yield both alpha and beta chains, which subsequently combine as a tetramer to produce haptoglobin. Haptoglobin functions to bind free plasma hemoglobin, which allows degradative enzymes to gain access to the hemoglobin, while at the same time preventing loss of iron through the kidneys and protecting the kidneys from damage by hemoglobin. Mutations in this gene and/or its regulatory regions cause ahaptoglobinemia or hypohaptoglobinemia. This gene has also been linked to diabetic nephropathy, the incidence of coronary artery disease in type 1 diabetes, Crohn's disease, inflammatory disease behavior, primary sclerosing cholangitis, susceptibility to idiopathic Parkinson's disease, and a reduced incidence of Plasmodium falciparum malaria. The protein encoded also exhibits antimicrobial activity against bacteria. A similar duplicated gene is located next to this gene on chromosome 16. Multiple transcript variants encoding different isoforms have been found for this gene. [provided by RefSeq, Oct 2014] (NCBI Entrez Gene Database, 3240)

Link: http://www.ncbi.nlm.nih.gov/gene/3240
Set type: interacting protein
Association: protein-protein associations from low-throughput or high-throughput protein-protein interaction data
Measurement: association by data aggregation

Genes (254):
IPO7, ITIH4, TTPAL, THRAP3, PON1, DICER1, CLCA2, DMD, C4BPA, CROT, PCDH1, ERCC1, HPX, TGM3, TTN, MYO1C, CFB, SERPINB4, MSH2, SLA2, TTR, MIA2, SCAF1, GRB2, SPC25,
PEG3, FGA, UBE2O, COL6A6, RANGAP1, C1R, CLU, CALML3, HPR, APOC3, OPTN, IGKC, MIS12, AP4E1, CABLES1, GSN, IGKV1-5, ZYX, GCN1, KRT9, APOC2, GABBR1, TSC22D1, VKORC1, IGLC1,
VTN, KPNA1, KRT16, PIGR, GC, PLAG1, FGB, GRAP2, SETX, CD22, A1BG, APCS, CD163, PF4V1, GJC2, ATP7B, IGDCC4, BUB1B, AHSG, ATM, SAA2, PRKCI, ZWINT, AHCYL1, NLRC4,
CEP44, NCAPD3, KRT10, C6, SPATA31A7, C4BPB, CNOT1, KRT13, PDZRN4, SACS, SPC24, C1RL, PPBP, DDB1, LUM, F2, KLC1, NUP153, RLF, CFD, ELAVL1, NPHS1, TIMM44, MAGED1, SERPINB5,
PHC3, PGAM5, KEAP1, RBBP6, FN1, PDE4B, F7, RPL11, GARIN5B, MYL4, NCOA3, DNAJB6, AHCYL2, SPAST, SH3BP5, CAMTA1, DCAF1, SLC25A13, C4A, KIAA0232, CHKB, RANBP2, CFH, TBL1X, IGFALS,
IGHG1, CP, PCED1B, DNA2, PLA2G4F, APOM, BUB1, UBE2L3, KLK3, TRAPPC11, TGM2, KRT14, OR2T6, SMAD3, RANBP9, ITIH1, SLX4IP, DGKG, SCN5A, PRSS3, ITGB2, MYLK3, SGO2, GCC2, AP1M1,
ZNF232, S100A8, SERPINA1, KRT6A, APOA1, IGLC2, ITIH2, SLC1A5, DERL1, CDC45, HBB, C1S, RESF1, FABP5, ATG7, DUOX1, CAND1, MVP, KNL1, NDC80, MKLN1, ITGB5, ALB, SQSTM1, CRB1,
PMF1, A2M, MYH11, PON3, ZNF292, GADD45G, SAA4, TIAM1, KPNA3, EPYC, FGG, APOA4, NUF2, ITGA2, SPTLC2, LAMC3, WASL, CST3, HSPB1, CDCP1, OR3A2, APOA2, OBSL1, NSL1, IGLL5,
KIRREL1, PALB2, APOE, KRT6B, KCNMA1, SLC9A8, ST13, LAT, DCD, KPNA4, OR8D2, QTRT2, TLN2, KRT1, AGA, CD5L, ORM2, SLX4, CDSN, TF, ADRA1B, GFAP, DSC1, CALML5, LDB3,
SERPING1, PPP2R3A, DSN1, TP63, COPG1, ADAMTS4, APOC1, JARID2, UBR5, IGHA1, KRT5, PLG, EXOC6, IGHM, CACNA1I, ASPRV1, ITGAM, SORBS3, FLG, HRG, RYR2, IGHG2, KRT4, NUP50, AMPD3,
KNG1, C3, ERCC4, RANBP3
